Transcription factor: BAZ2B (bromodomain adjacent to zinc finger domain 2B)
Species: Homo sapiens
Database: ChEA3 tissue library, heart
Content: genes co-expressed with the factor in samples of this tissue

Co-expressed genes (300):
TTBK2, TASOR2, ITPR2, DOCK4, ZDHHC21, ANKRD36C, ATAD2B, MDN1, ANKRD36, HELB, KLRD1, TOR1AIP2, MYO9A, BIRC6, CCDC30, AL023806.1, SMG1P1, ERVW-1, CCDC122, INO80D, WDFY3, PCDHA4, POU5F2, ZNF141, ZNF37BP,
HNRNPA1P54, ERCC6L2, FAM227A, ZNF562, ADAM32, ZNF26, RP11-9J18.1, PUS7L, SBF2, UTRN, AKR1B15, CDKL5, PFN1P2, ZNF519, ZNF793, AGO3, SPATA6L, TRAPPC11, GPATCH2L, DDHD1, CCDC171, KYNU, ZNF780A, ZBTB37, BDP1,
TPH2, MBD5, SMG1P3, CCDC144BP, HERC1, SIGLEC8, KIF6, EFHC1, RP11-536C10.3, ZNF788P, TNRC6B, KIAA2012, ZBTB8B, IYD, EFCAB6, TMEM212, ZNF445, ZNF483, TULP4, NXNL2, ZNF546, KAT6B, MTREX, TBC1D32, CSMD3,
CYB5R5, SLC60A2, IGFL4, CRBN, RP11-47I22.4, ZEB1, AC000367.1, ASB3, NKTR, EPPIN, KCNJ2, NPAP1, TTC21B, SMAD2, GSTO2, ZDHHC15, IGF1R, SSTR2, ZNF254, APOL4, REV3L, CEP350, RP11-169L17.3, BLTP1, SLC4A4,
ZNF549, ZNF283, UBN2, ZNF493, ZNF431, MAGI2, CNTLN, PDE6A, SYNE2, ZNF268, CTCFL, SLC3A1, MTRFR, KCNB1, TCAF2, PDS5B, SHISA9, TMPRSS4, RDH16, C4BPB, STXBP4, INTU, MTO1, ZNF462, SMG1,
TIGD1, RALGAPA1P1, MYCBP2, ZC3H11D, PROX1, AP000769.1, LRRTM2, ZNF426, KMT2C, ZNF782, DMXL2, SPEF2, XRCC2, RP11-226E21.4, RP11-1264N5.1, SERPINA10, RAPGEF6, TRAPPC3L, ZNF441, FAM221A, CCDC117, ZNF829, TCEANC2, MKLN1, HYCC2,
USP8, SENP7, EPC1, RAB11FIP1P1, TAS2R30, CENPC, RRM1, MDM4, ZNF726, TUT4, RP11-453N18.1, ZSCAN30, EFCAB3, MCM9, MPV17L, ZNF670-ZNF695, KCNJ6, STK3, SLC16A10, PTPRG, ZNF333, ZNF407, ZNF480, CNKSR3, CH17-472G23.2,
HAUS3, ZNF91, GPR137C, PLCB1, LRRC37A4P, MCPH1, PHC3, ZNF44, OPRD1, RBM12B, PPP1R9A, ZBED6, FBXO15, SMG1P5, DHX15, DICER1, DIS3, ZBTB25, TMC2, NIPBL, ELP2, LHFPL5, ZNF490, PCDH9, ZNF736,
FANCC, ZNF451, C6orf163, DPY19L2P2, POTEC, GPR18, NUGGC, ZNF780B, KIR3DX1, RBM26, ZNF430, CCDC88A, NPFFR1, CLDN20, SAG, ASH1L, COBLL1, LIFR, RANBP2, DENND3, ZNF708, HTN3, LINC02898, ZNF99, KRABD5,
SETX, KMT2A, PGBD2, ANKRD26, ZNF460, ZNF674, CEP43, NCOR1, ZNF969P, STK33, ZNF595, ZNF470, HSD17B2, ZNF805, CHRM5, ZNF543, MACF1, CEP152, SCIN, ZNF429, VPS13B, ARL17B, LCORL, OMA1, CECR7,
FAM135A, DGKH, ZNF37A, BRAF, SZT2, TAS2R18P, RP11-153M7.3, ZNF772, KIAA0825, CEP192, SHPRH, TEX35, WDR17, CNTRL, CHD6, NOPCHAP1, SETD2, ZNF548, TMEM213, RP11-474L11.5, RP11-1023L17.1, ARFGEF1, NCMAP, HTRA4, ITK,
NSD3, FAT4, CLN5, POLK, NOTCH2NLA, FAM47E, RTTN, INSYN2A, PCM1, USP6NL, KIF11, AKAP9, TTC34, RP11-454F8.2, RORA, KMT2E, ATF7IP, ZNF551, ZNF737, RAPGEF2, DENND4C, CDKAL1, C18orf54, SCART1, ESR2
